# negative regulation of collateral sprouting

Organism: Macaca mulatta
Source: Gene Ontology annotations
Aspect: biological process
Evidence codes: IBA biological aspect of ancestor; IEA electronic annotation

Any process that stops, prevents, or reduces the frequency, rate or extent of collateral sprouting.

Genes annotated directly (4):
- PTPRS (protein tyrosine phosphatase receptor type S): involved in, IEA
- ULK1 (unc-51 like autophagy activating kinase 1): involved in, IBA
- EPHA7 (EPH receptor A7): involved in, IEA
- ULK2 (unc-51 like autophagy activating kinase 2): involved in, IBA

Identifier: GO:0048671
Synonyms: down regulation of collateral sprouting; down-regulation of collateral sprouting; downregulation of collateral sprouting
Parent terms: is a negative regulation of cell growth; is a negative regulation of developmental growth; is a regulation of collateral sprouting; is a negative regulation of axonogenesis
Regulates: negatively regulates collateral sprouting
